G protein-coupled receptor signaling pathway, coupled to cyclic nucleotide second messenger
Homo sapiens, Harmonizome dataset GO Biological Process Annotations 2023

The series of molecular signals generated as a consequence of a G-protein coupled receptor binding to its physiological ligand, where the pathway proceeds with activation or inhibition of a nucleotide cyclase activity and a subsequent change in the concentration of a cyclic nucleotide. (Gene Ontology, GO_0007187)

Link: http://amigo.geneontology.org/amigo/term/GO_0007187
Set type: biological process
Association: gene-biological process associations from curated gene annotations
Measurement: association by literature curation

Genes (51):
ADRB3, AGT, AGTR2, ANXA1, CALCRL, CCL2, CCR1, CHRM1, CHRM2, CHRM3, CHRM4, CHRM5, CNR1, CNR2, DHX8, DRD1, DRD4, GALR3, HRH2, HRH3, HRH4, HTR1A, HTR1B, HTR1D, HTR1E,
HTR1F, HTR2A, HTR2B, HTR2C, HTR4, HTR5A, HTR6, HTR7, LHCGR, LPAR3, MC1R, MC2R, MC3R, MC5R, MTNR1A, MTNR1B, NPY, NPY1R, OPRD1, OPRM1, OR10J5, PTGIR, PTH1R, TSHR, VIPR1,
XCR1
